Gene set: ALDH1L1-AS2
Species: Homo sapiens
Database: Enrichr library lncHUB lncRNA Co-Expression
Set type: genes whose expression correlates most with the named gene across public RNA-seq samples
Resource: https://amp.pharm.mssm.edu/lnchub/

Genes (100):
- UGT1A5 (UDP glucuronosyltransferase family 1 member A5)
- UGT1A4 (UDP glucuronosyltransferase family 1 member A4)
- CPN2 (carboxypeptidase N subunit 2)
- GCDH (glutaryl-CoA dehydrogenase)
- ACAA1 (acetyl-CoA acyltransferase 1)
- HYAL1 (hyaluronidase 1)
- HEPACAM (hepatic and glial cell adhesion molecule)
- HEPN1 (hepatocellular carcinoma, down-regulated 1)
- GATM (glycine amidinotransferase)
- AMT (aminomethyltransferase)
- PXMP2 (peroxisomal membrane protein 2)
- SLC27A5 (solute carrier family 27 member 5)
- MTARC2 (mitochondrial amidoxime reducing component 2)
- TTPA (alpha tocopherol transfer protein)
- ALDH5A1 (aldehyde dehydrogenase 5 family member A1)
- UGT1A8 (UDP glucuronosyltransferase family 1 member A8)
- BHMT2 (betaine--homocysteine S-methyltransferase 2)
- UGT1A9 (UDP glucuronosyltransferase family 1 member A9)
- ALAD (aminolevulinate dehydratase)
- ACSM2A (acyl-CoA synthetase medium chain family member 2A)
- MASP1 (MBL associated serine protease 1)
- FMO4 (flavin containing dimethylaniline monoxygenase 4)
- CLYBL (citramalyl-CoA lyase)
- ABHD6 (abhydrolase domain containing 6, acylglycerol lipase)
- A1CF (APOBEC1 complementation factor)
- ALDH2 (aldehyde dehydrogenase 2 family member)
- ADH1B (alcohol dehydrogenase 1B (class I), beta polypeptide)
- GRHPR (glyoxylate and hydroxypyruvate reductase)
- DMGDH (dimethylglycine dehydrogenase)
- TMT1B (thiol methyltransferase 1B)
- PPARA (peroxisome proliferator activated receptor alpha)
- NUDT7 (nudix hydrolase 7)
- SFXN5 (sideroflexin 5)
- KLF15 (KLF transcription factor 15)
- MOCS2 (molybdenum cofactor synthesis 2)
- HSD11B1 (hydroxysteroid 11-beta dehydrogenase 1)
- TMT1A (thiol methyltransferase 1A)
- ADH6 (alcohol dehydrogenase 6 (class V))
- PAH (phenylalanine hydroxylase)
- UGT1A6 (UDP glucuronosyltransferase family 1 member A6)
- ACSM5 (acyl-CoA synthetase medium chain family member 5)
- NADK2 (NAD kinase 2, mitochondrial)
- UGT1A3 (UDP glucuronosyltransferase family 1 member A3)
- DPYS (dihydropyrimidinase)
- MPC1 (mitochondrial pyruvate carrier 1)
- ALDH7A1 (aldehyde dehydrogenase 7 family member A1)
- RIDA (reactive intermediate imine deaminase A)
- SLC6A1 (solute carrier family 6 member 1)
- ABAT (4-aminobutyrate aminotransferase)
- PIPOX (pipecolic acid and sarcosine oxidase)
- ANGPTL3 (angiopoietin like 3)
- HMGCL (3-hydroxy-3-methylglutaryl-CoA lyase)
- ACAT1 (acetyl-CoA acetyltransferase 1)
- ALDH4A1 (aldehyde dehydrogenase 4 family member A1)
- AQP9 (aquaporin 9)
- PECR (peroxisomal trans-2-enoyl-CoA reductase)
- ABCC2 (ATP binding cassette subfamily C member 2)
- ECI2 (enoyl-CoA delta isomerase 2)
- UGT1A1 (UDP glucuronosyltransferase family 1 member A1)
- ACADM (acyl-CoA dehydrogenase medium chain)
- ABCC6 (ATP binding cassette subfamily C member 6)
- ALDH6A1 (aldehyde dehydrogenase 6 family member A1)
- CRYL1 (crystallin lambda 1)
- HGD (homogentisate 1,2-dioxygenase)
- ACSS3 (acyl-CoA synthetase short chain family member 3)
- ABCB11 (ATP binding cassette subfamily B member 11)
- AIG1 (androgen induced 1)
- CPB2 (carboxypeptidase B2)
- LDHD (lactate dehydrogenase D)
- UGT1A10 (UDP glucuronosyltransferase family 1 member A10)
- SLC2A2 (solute carrier family 2 member 2)
- PLG (plasminogen)
- ADH1A (alcohol dehydrogenase 1A (class I), alpha polypeptide)
- HLF (HLF transcription factor, PAR bZIP family member)
- HSDL2 (hydroxysteroid dehydrogenase like 2)
- TEX56P (testis expressed 56, pseudogene)
- PC (pyruvate carboxylase)
- SLC25A18 (solute carrier family 25 member 18)
- DDO (D-aspartate oxidase)
- AADAC (arylacetamide deacetylase)
- CDO1 (cysteine dioxygenase type 1)
- APOC4 (apolipoprotein C4)
- HAO1 (hydroxyacid oxidase 1)
- ALDH1L1 (aldehyde dehydrogenase 1 family member L1)
- RGN (regucalcin)
- MAT1A (methionine adenosyltransferase 1A)
- UPB1 (beta-ureidopropionase 1)
- EHHADH (enoyl-CoA hydratase and 3-hydroxyacyl CoA dehydrogenase)
- DAO (D-amino acid oxidase)
- AGMO (alkylglycerol monooxygenase)
- HOGA1 (4-hydroxy-2-oxoglutarate aldolase 1)
- NUDT6 (nudix hydrolase 6)
- AOX1 (aldehyde oxidase 1)
- GCKR (glucokinase regulator)
- SLCO1B1 (solute carrier organic anion transporter family member 1B1)
- UGT1A7 (UDP glucuronosyltransferase family 1 member A7)
- ADHFE1 (alcohol dehydrogenase iron containing 1)
- GLYAT (glycine-N-acyltransferase)
- CDC14B (cell division cycle 14B)
- ACSM2B (acyl-CoA synthetase medium chain family member 2B)
